Compound: PD228187
Species: Homo sapiens
Database: Probes & Drugs

Targets (8):
- HPGD (15-hydroxyprostaglandin dehydrogenase): biochemical pActivity 4.55
- HSD17B10 (hydroxysteroid 17-beta dehydrogenase 10): biochemical pActivity 4.4
- MEN1 (menin 1): biochemical pActivity 5.05
- L3MBTL1 (L3MBTL histone methyl-lysine binding protein 1): biochemical pActivity 5.4
- TGR: biochemical pActivity 4.55
- KMT2A (lysine methyltransferase 2A): biochemical pActivity 5.05
- ALDH1A1 (aldehyde dehydrogenase 1 family member A1): biochemical pActivity 4.5
- AMPC: biochemical pActivity 5.3
